Disease: interstitial lung disease
Species: Caenorhabditis elegans
Database: Alliance of Genome Resources disease annotations
Description: A lung disease that is characterized by inflammation and altered lung interstitium compromising pulmonary function and often has symptom shortness of breath, dyspnea, and/or cough.
Identifier: DOID:3082
Synonyms: alveolitis; diffuse parenchymal lung diseases; ILD; interstitial lung diseases; interstitial pneumonia; interstitial pneumonias
Parent terms: is a connective tissue disease; is a lung disease
Child terms with annotated genes: autoimmune interstitial lung, joint, and kidney disease (1); pneumoconiosis (66); granulomatosis with polyangiitis (7); pulmonary sarcoidosis (15); Langerhans-cell histiocytosis (1); idiopathic interstitial pneumonia (2); bronchiolitis obliterans (4); pulmonary fibrosis (84); extrinsic allergic alveolitis (43); Goodpasture syndrome (21)
Evidence codes: IEA electronic annotation

Associated genes (21):
- ilcr-1 (Interleukin cytokine receptor-related protein 1): marker via orthology, IEA based on IL17RB (Hsa), IL17RC (Hsa)
- glb-14 (Globin domain-containing protein): implicated via orthology, IEA based on HBB (Hsa)
- lev-9 (Protein lev-9): marker via orthology, IEA based on C4BPA (Hsa)
- cht-1 (putative endochitinase): marker via orthology, IEA based on CHIT1 (Hsa)
- glb-34 (Globin domain-containing protein): implicated via orthology, IEA based on HBB (Hsa)
- apb-3 (AP-3 complex subunit beta): implicated via orthology, IEA based on AP3B1 (Hsa)
- mlt-7 (Peroxidase mlt-7 light chain): marker via orthology, IEA based on MPO (Hsa)
- abt-4 (ABC transporter domain-containing protein): implicated via orthology, IEA based on ABCA3 (Hsa)
- sli-1 (E3 ubiquitin-protein ligase CBL): implicated via orthology, IEA based on CBLB (Hsa)
- Y46B2A.3 (Fibrinogen C-terminal domain-containing protein): marker via orthology, IEA based on MUC1 (Hsa)
- srp-2 (Serpin domain-containing protein): implicated via orthology, IEA based on SERPINE1 (Hsa)
- skpo-2 (peroxidase): marker via orthology, IEA based on MPO (Hsa)
- skpo-1 (Peroxidase skpo-1): marker via orthology, IEA based on MPO (Hsa)
- C32B5.7 (Peptidase C1A papain C-terminal domain-containing protein): marker via orthology, IEA based on CTSS (Hsa)
- cnp-2 (Calcineurin-interacting protein 2): marker via orthology, IEA based on MUC1 (Hsa)
- K03B8.6 (uncharacterized protein): marker via orthology, IEA based on MMP9 (Hsa)
- sma-2 (Dwarfin sma-2;MH2 domain-containing protein): marker via orthology, IEA based on Smad3 (Rno)
- atm-1 (Serine/threonine-protein kinase ATM): implicated via orthology, IEA based on ATM (Hsa)
- srp-8 (Serpin domain-containing protein): implicated via orthology, IEA based on SERPINE1 (Hsa)
- mif-1 (L-dopachrome isomerase): implicated via orthology, IEA based on MIF (Hsa)
- F59F5.3 (Protein kinase domain-containing protein): marker via orthology, IEA based on KIT (Hsa)

Further genes annotated to more specific terms (142):
- klp-20 (Kinesin-like protein klp-20)
- cyp-33C2 (CYtochrome P450 family)
- met-1 (Histone-lysine N-methyltransferase)
- chil-2 (GH18 domain-containing protein)
- scav-4 (SCAVenger receptor (CD36 family) related)
- adah-1 (adenosine deaminase)
- cyp-33D3 (CYtochrome P450 family)
- skn-1 (BZIP domain-containing protein;Protein skinhead-1)
- chil-24 (GH18 domain-containing protein)
- fpn-1.1 (Solute carrier family 40 member)
- bet-1 (Bromodomain-containing protein bet-1)
- T25B9.5 (Tyrosine-protein kinase)
- cyp-35D1 (putative cytochrome P450 cyp-35D1)
- cyp-35B3 (CYtochrome P450 family)
- chil-11 (GH18 domain-containing protein)
- ctl-3 (Catalase)
- cyp-35C1 (CYtochrome P450 family)
- gst-10 (Glutathione S-transferase P 10;glutathione transferase)
- clec-224 (C-type lectin domain-containing protein)
- gar-3 (Muscarinic acetylcholine receptor gar-3)
- top-2 (DNA topoisomerase 2 top-2)
- cyp-33D1 (CYtochrome P450 family)
- lin-45 (Raf homolog serine/threonine-protein kinase)
- akt-2 (Serine/threonine-protein kinase akt-2)
- W01C8.5 (DM13 domain-containing protein)
- chil-15 (GH18 domain-containing protein)
- cyp-33A1 (CYtochrome P450 family)
- cyp-33C1 (CYtochrome P450 family)
- trt-1 (Telomerase reverse transcriptase)
- cyp-35B2 (CYtochrome P450 family)
- ced-9 (Apoptosis regulator ced-9)
- Y52D5A.2 (Tyrosine-protein kinase)
- chil-23 (GH18 domain-containing protein)
- tag-68 (Mothers against decapentaplegic homolog)
- kin-21 (Tyrosine-protein kinase)
- argn-1 (Arginase)
- cyp-36A1 (putative cytochrome P450 CYP36A1)
- srp-6 (Serpin domain-containing protein)
- pkc-2 (Protein kinase C;Protein kinase C-like 2)
- zmp-6 (Peptidase metallopeptidase domain-containing protein)
- hrpa-1 (Heterogeneous nuclear ribonucleoprotein A1)
- gst-1 (Glutathione S-transferase P)
- cyp-33C5 (CYtochrome P450 family)
- chil-18 (GH18 domain-containing protein)
- Y45G12C.3 (GST N-terminal domain-containing protein)
- cyp-33C8 (CYtochrome P450 family)
- gst-25 (Glutathione S-transferase)
- cyp-35A2 (CYtochrome P450 family)
- Y92H12A.2 (E3 ubiquitin-protein ligase;HECT-type E3 ubiquitin transferase)
- cyp-34A5 (CYtochrome P450 family)
- akt-1 (Serine/threonine-protein kinase akt-1)
- acn-1 (Inactive angiotensin-converting enzyme-related protein)
- cyp-33C11 (CYtochrome P450 family)
- hlh-8 (Twist-related protein)
- sma-4 (Dwarfin sma-4;MH2 domain-containing protein)
- cyp-35A1 (CYtochrome P450 family)
- drp-1 (Dynamin-1-like protein drp-1)
- cyp-34A1 (CYtochrome P450 family)
- cyp-33C7 (CYtochrome P450 family)
- zmp-5 (Peptidase metallopeptidase domain-containing protein)
- kin-32 (Inactive tyrosine-protein kinase kin-32)
- F56A4.3 (GST N-terminal domain-containing protein)
- sta-1 (Signal transducer and activator of transcription 1)
- egl-15 (Myoblast growth factor receptor egl-15;receptor protein-tyrosine kinase)
- cyp-34A6 (CYtochrome P450 family)
- haf-7 (HAlF transporter (PGP related))
- ceh-28 (Homeobox protein ceh-28)
- cyp-34A9 (CYtochrome P450 family)
- cyp-34A10 (CYtochrome P450 family)
- scav-2 (SCAVenger receptor (CD36 family) related)
- F56A4.4 (GST N-terminal domain-containing protein)
- Y55F3BR.2 (BPTI/Kunitz inhibitor domain-containing protein;EB domain-containing protein)
- gst-41 (glutathione transferase)
- ver-1 (Protein ver-1)
- Y69E1A.3 (Tyrosine-protein kinase)
- cri-2 (Putative metalloproteinase inhibitor tag-225)
- cyp-35A5 (CYtochrome P450 family)
- cyp-35A3 (CYtochrome P450 family)
- mlt-11 (Papilin)
- Y34B4A.4 (Rap guanine nucleotide exchange factor 1;Ras-GEF domain-containing protein)
- osm-5 (Intraflagellar transport protein 88 homolog)
- cyp-33C4 (CYtochrome P450 family)
- scav-5 (SCAVenger receptor (CD36 family) related)
- fpn-1.2 (Solute carrier family 40 member)
- C45B11.6 (Epoxide hydrolase)
- cyp-35B1 (CYtochrome P450 family)
- copa-1 (Coatomer subunit alpha)
- hsp-1 (Heat shock protein hsp-1)
- gst-23 (Glutathione S-transferase)
- scav-6 (SCAVenger receptor (CD36 family) related)
- tag-290 (BPTI/Kunitz inhibitor domain-containing protein)
- haf-8 (HAlF transporter (PGP related))
- cyp-34A2 (CYtochrome P450 family)
- scav-1 (SCAVenger receptor (CD36 family) related)
- cyp-34A7 (CYtochrome P450 family)
- zmp-2 (Matrix metalloproteinase-B)
- cyp-33B1 (CYtochrome P450 family)
- arx-4 (putative actin-related protein 2/3 complex subunit 2)
- cyp-35A4 (CYtochrome P450 family)
- cyp-33C9 (CYtochrome P450 family)
- egrh-1 (Early growth response factor homolog 1)
- ctl-2 (Peroxisomal catalase 1)
- jnk-1 (Stress-activated protein kinase jnk-1)
- scav-3 (Sensory neuron membrane protein 2)
- let-363 (Target of rapamycin homolog)
- pat-2 (Integrin alpha pat-2)
- W01A11.1 (Epoxide hydrolase;Microsomal epoxide hydrolase)
- cyp-33E1 (CYtochrome P450 family)
- daf-4 (Cell surface receptor daf-4;Serine/threonine-protein kinase receptor;receptor protein serine/threonine kinase)
- pmk-2 (Mitogen-activated protein kinase pmk-2;mitogen-activated protein kinase)
- slt-1 (Slit homolog 1 protein)
- sqv-8 (Galactosylgalactosylxylosylprotein 3-beta-glucuronosyltransferase sqv-8)
- set-11 (SET domain-containing protein)
- dach-1 (CYtochrome P450 family)
- sknr-1 (BZIP domain-containing protein)
- nhr-23 (Nuclear hormone receptor family member nhr-23)
- hsp-60 (Chaperonin homolog Hsp-60, mitochondrial;Heat shock protein 60)
- cyp-33C12 (CYtochrome P450 family)
- srp-7 (Serpin domain-containing protein)
- cyp-33C6 (CYtochrome P450 family)
- cat-4 (GTP cyclohydrolase 1)
- egrh-2 (C2H2-type domain-containing protein)
- chil-13 (GH18 domain-containing protein)
- ddr-2 (Discoidin domain-containing receptor tyrosine kinase B)
- chil-17 (GH18 domain-containing protein)
- F25D1.3 (Interleukin-17)
- pmk-1 (Mitogen-activated protein kinase pmk-1)
- hsp-90 (Heat shock protein 90)
- rtel-1 (Regulator of telomere elongation helicase 1 homolog)
- cyp-33E2 (CYtochrome P450 family)
- chil-8 (GH18 domain-containing protein)
- glp-1 (glp-1/Notch intracellular domain)
- cyp-23A1 (CYtochrome P450 family)
- cyp-34A8 (CYtochrome P450 family)
- cyp-33C3 (CYtochrome P450 family)
- K09B11.5 (Tyrosine-protein kinase)
- cbp-1 (Protein cbp-1)
- parp-1 (Poly)
- zmp-3 (Matrix metalloproteinase-C)
- let-23 (Receptor tyrosine-protein kinase let-23;receptor protein-tyrosine kinase)
- fzo-1 (Transmembrane GTPase fzo-1)
- ctl-1 (Catalase-2)
